Organism: Bos taurus
Source: Gene Ontology annotations
Aspect: cellular component
Evidence codes: IEA electronic annotation

Genes annotated directly (2):
- AQP2 (aquaporin 2): located in, IEA
- KCNQ1 (potassium voltage-gated channel subfamily Q member 1): located in, IEA

Further genes annotated to more specific terms (16):
- PAM16 (presequence translocase associated motor 16)
- DNAJC19 (DnaJ heat shock protein family (Hsp40) member C19)
- P13753
- SPPL3 (signal peptide peptidase like 3)
- HM13 (histocompatibility minor 13)
- E1BI37
- COA8 (cytochrome c oxidase assembly factor 8)
- P13752
- NDUFAF5 (NADH:ubiquinone oxidoreductase complex assembly factor 5)
- BDH1 (3-hydroxybutyrate dehydrogenase 1)
- SPPL2B (signal peptide peptidase like 2B)
- LOC512672 (major histocompatibility complex, class I)
- NOA1A (nitric oxide associated 1 A)
- BoLA (major histocompatibility complex, class I, A)
- IFI47 (interferon gamma inducible protein 47)
- A0A3Q1MSA6

GO term: lumenal side of membrane
The leaflet of an organelle membrane that faces the lumen, including any protein embedded in, attached to, or peripherally associated with it.
Identifier: GO:0098576
Parent terms: is a side of membrane
Child terms with annotated genes: lumenal side of endoplasmic reticulum membrane (10); matrix side of mitochondrial inner membrane (6)
